microRNA set: response to fluid shear stress (GO:0034405)
Species: Homo sapiens
Database: miEAA, GO Annotations indirect mature

microRNAs (103):
hsa-let-7a-2-3p hsa-let-7c-3p hsa-let-7g-3p hsa-miR-100-5p hsa-miR-103a-3p hsa-miR-105-5p hsa-miR-10b-5p hsa-miR-125a-5p hsa-miR-125b-5p hsa-miR-126-3p hsa-miR-133b hsa-miR-138-5p hsa-miR-143-3p hsa-miR-149-3p hsa-miR-155-5p hsa-miR-182-5p hsa-miR-184 hsa-miR-185-3p hsa-miR-185-5p hsa-miR-188-5p hsa-miR-192-3p hsa-miR-192-5p hsa-miR-193b-3p hsa-miR-196b-5p hsa-miR-199a-3p
hsa-miR-19a-3p hsa-miR-200c-3p hsa-miR-206 hsa-miR-22-3p hsa-miR-24-3p hsa-miR-26b-5p hsa-miR-27a-5p hsa-miR-302a-3p hsa-miR-302b-3p hsa-miR-302c-3p hsa-miR-302d-3p hsa-miR-3121-3p hsa-miR-3148 hsa-miR-3191-5p hsa-miR-326 hsa-miR-330-5p hsa-miR-335-3p hsa-miR-335-5p hsa-miR-340-5p hsa-miR-34a-5p hsa-miR-365a-3p hsa-miR-365b-3p hsa-miR-374b-5p hsa-miR-378a-3p hsa-miR-378b
hsa-miR-378c hsa-miR-378d hsa-miR-378e hsa-miR-378f hsa-miR-378h hsa-miR-378i hsa-miR-382-3p hsa-miR-409-3p hsa-miR-422a hsa-miR-4470 hsa-miR-451a hsa-miR-4635 hsa-miR-4638-3p hsa-miR-4689 hsa-miR-4742-3p hsa-miR-4757-3p hsa-miR-4796-3p hsa-miR-489-3p hsa-miR-493-3p hsa-miR-493-5p hsa-miR-494-3p hsa-miR-495-3p hsa-miR-496 hsa-miR-518c-5p hsa-miR-526b-5p
hsa-miR-542-3p hsa-miR-543 hsa-miR-548aa hsa-miR-548ap-3p hsa-miR-548as-3p hsa-miR-548at-3p hsa-miR-548ay-3p hsa-miR-548az-5p hsa-miR-548t-3p hsa-miR-548t-5p hsa-miR-578 hsa-miR-590-3p hsa-miR-6126 hsa-miR-625-3p hsa-miR-637 hsa-miR-6503-3p hsa-miR-654-3p hsa-miR-6764-3p hsa-miR-6817-3p hsa-miR-6824-3p hsa-miR-6864-5p hsa-miR-6866-3p hsa-miR-6873-3p hsa-miR-6882-5p hsa-miR-708-5p
hsa-miR-7110-3p hsa-miR-885-3p hsa-miR-99a-5p
